# basal part of cell

Organism: Xenopus tropicalis
Source: Gene Ontology annotations
Aspect: cellular component
Evidence codes: IEA electronic annotation

The region of a cell situated near the base. For example, in a polarized epithelial cell, the basal surface rests on the basal lamina that separates the epithelium from other tissue.

Genes annotated directly (3):
- slc4a11 (solute carrier family 4 member 11): located in, IEA
- LOC100492908 (potassium voltage-gated channel subfamily KQT member 1): located in, IEA
- kcnq1 (potassium channel, voltage gated KQT-like subfamily Q, member 1): located in, IEA

Further genes annotated to more specific terms (114):
- abcc1 (ATP binding cassette subfamily C member 1)
- abcc10 (ATP binding cassette subfamily C member 10)
- abcc12 (ATP binding cassette subfamily C member 12)
- abcc3 (ATP binding cassette subfamily C member 3)
- abcc4 (ATP binding cassette subfamily C member 4)
- abcc5 (ATP binding cassette subfamily C member 5)
- abcc6 (ATP binding cassette subfamily C member 6)
- adcy8 (adenylate cyclase 8 (brain))
- ajap1 (adherens junctions associated protein 1)
- anxa1 (annexin A1 gene 1)
- aqp10 (aquaporin 10)
- aqp2 (aquaporin 2)
- aqp3 (aquaporin 3 (Gill blood group))
- aqp4 (aquaporin 4)
- aqp7 (aquaporin 7)
- aqp8 (aquaporin 8)
- aqp9 (aquaporin 9)
- atp2c2 (ATPase, Ca++ transporting, type 2C, member 2)
- bsg (basigin (Ok blood group))
- bsnd (barttin CLCNK-type chloride channel accessory beta subunit)
- c5ar1 (complement C5a receptor 1)
- ca11 (carbonic anhydrase XI)
- cask (calcium/calmodulin-dependent serine protein kinase (MAGUK family))
- cd44 (CD44 molecule (IN blood group))
- cd81 (CD81 protein)
- cftr (cystic fibrosis transmembrane conductance regulator)
- clasp1 (cytoplasmic linker associated protein 1)
- clcn2 (chloride voltage-gated channel 2)
- cstf2 (cleavage stimulation factor, 3' pre-RNA, subunit 2)
- cxadr (CXADR, Ig-like cell adhesion molecule)
- dlg1 (discs, large homolog 1)
- dlg2 (discs large homolog 2)
- dstyk (dual serine/threonine and tyrosine protein kinase)
- egfr (epidermal growth factor receptor)
- erbb2 (erb-b2 receptor tyrosine kinase 2)
- erbb3 (erb-b2 receptor tyrosine kinase 3)
- erbb4 (erb-b2 receptor tyrosine kinase 4)
- erbin (apurinic/apyrimidinic endodeoxyribonuclease 1)
- kcnj16 (potassium inwardly rectifying channel subfamily J member 16)
- lin7a (lin-7 homolog A)
- lin7b (lin-7 homolog B)
- lin7c (lin-7 homolog C)
- LOC100487834 (aquaporin-4)
- LOC100489930 (aquaporin-3)
- LOC100491288 (monocarboxylate transporter 2)
- LOC100492409 (solute carrier family 40 member 1)
- LOC116407732 (uromodulin-like)
- LOC116407810 (uromodulin-like)
- LOC116407811
- lrrc1 (leucine rich repeat containing 1)
- lrrc7 (leucine rich repeat containing 7)
- met (MET proto-oncogene, receptor tyrosine kinase)
- mttp (microsomal triglyceride transfer protein, gene 1)
- mttp.2 (microsomal triglyceride transfer protein, gene 2)
- nhsl1 (NHS like 1)
- nlrc3 (NLR family, CARD domain containing 3)
- numb (numb homolog)
- palm (paralemmin)
- pdzd11 (PDZ domain containing 11)
- phldb1 (pleckstrin homology-like domain, family B, member 1)
- pkd2 (polycystin 2, transient receptor potential cation channel)
- plpp3 (phospholipid phosphatase 3)
- rhbg (Rh family B glycoprotein)
- rhcg (Rh family C glycoprotein)
- scrib (scribbled planar cell polarity protein)
- slc10a1 (solute carrier family 10 (sodium/bile acid cotransporter), member 1)
- slc16a1 (solute carrier family 16 member 1)
- slc16a10 (solute carrier family 16 member 10)
- slc16a12 (solute carrier family 16 member 12)
- slc16a2 (solute carrier family 16, member 2 (thyroid hormone transporter))
- slc16a3 (solute carrier family 16 member 3)
- slc16a5 (solute carrier family 16 (monocarboxylate transporter), member 5)
- slc16a6 (solute carrier family 16 member 6)
- slc16a7 (solute carrier family 16 member 7)
- slc17a5 (solute carrier family 17 member 5)
- slc19a1 (solute carrier family 19 (folate transporter), member 1)
- slc22a2 (solute carrier family 22 (organic cation transporter), member 2)
- slc22a5 (solute carrier family 22 member 5)
- slc29a1 (solute carrier family 29 member 1 (Augustine blood group))
- slc29a2 (solute carrier family 29 (equilibrative nucleoside transporter), member 2)
- slc29a3 (solute carrier family 29 (equilibrative nucleoside transporter), member 3)
- slc2a1 (solute carrier family 2 (facilitated glucose transporter), member 1)
- slc31a1 (solute carrier family 31 (copper transporter), member 1)
- slc39a14 (solute carrier family 39 (zinc transporter), member 14)
- slc3a2 (solute carrier family 3 (amino acid transporter heavy chain), member 2)
- slc40a1 (solute carrier family 40 (iron-regulated transporter), member 1)
- slc43a2 (solute carrier family 43 (amino acid system L transporter), member 2)
- slc46a1 (solute carrier family 46 (folate transporter), member 1)
- slc4a1 (solute carrier family 4 member 1 (Diego blood group))
- slc4a10 (solute carrier family 4, sodium bicarbonate transporter, member 10)
- slc4a2 (solute carrier family 4 (anion exchanger), member 2)
- slc4a4 (solute carrier family 4 member 4)
- slc4a5 (solute carrier family 4 member 5)
- slc4a7 (solute carrier family 4, sodium bicarbonate cotransporter, member 7)
- slc4a8 (solute carrier family 4, sodium bicarbonate cotransporter, member 8)
- slc4a9 (solute carrier family 4 member 9)
- slc6a12 (solute carrier family 6 (neurotransmitter transporter), member 12)
- slc7a8 (solute carrier family 7 member 8)
- slc9a1 (solute carrier family 9 member 1)
- slc9b2 (solute carrier family 9 member B2)
- slco1a2 (solute carrier organic anion transporter family member 1A2)
- slco1b3 (solute carrier organic anion transporter family member 1B3)
- slco1c1 (solute carrier organic anion transporter family member 1C1)
- slco2a1 (solute carrier organic anion transporter family member 2A1)
- slco2b1 (solute carrier organic anion transporter family member 2B1)
- slco3a1 (solute carrier organic anion transporter family member 3A1)
- slco4a1 (solute carrier organic anion transporter family member 4A1)
- slco4c1 (solute carrier organic anion transporter family member 4C1)
- slco5a1 (solute carrier organic anion transporter family member 5A1)
- tshr (thyroid stimulating hormone receptor)
- umod.3 (uromodulin (uromucoid, Tamm-Horsfall glycoprotein), gene 3)
- vsig1 (V-set and immunoglobulin domain containing 1)
- vsig8 (V-set and immunoglobulin domain containing 8)
- XB5993457 (provisional ortholog of aquaporin 4)

Identifier: GO:0045178
Parent terms: is a cellular anatomical structure
Child terms with annotated genes: basal plasma membrane (115); basal cortex (2)
